IGF1R
Homo sapiens, Harmonizome dataset KEA Substrates of Kinases

insulin-like growth factor 1 receptor. This receptor binds insulin-like growth factor with a high affinity. It has tyrosine kinase activity. The insulin-like growth factor I receptor plays a critical role in transformation events. Cleavage of the precursor generates alpha and beta subunits. It is highly overexpressed in most malignant tissues where it functions as an anti-apoptotic agent by enhancing cell survival. Alternatively spliced transcript variants encoding distinct isoforms have been found for this gene. [provided by RefSeq, May 2014] (NCBI Entrez Gene Database, 3480)

Link: http://www.ncbi.nlm.nih.gov/gene/3480
Set type: kinase
Association: substrate-kinase associations from low-throughput or high-throughput phosphoproteomics data
Measurement: association by data aggregation

Genes (105):
- ACLY (ATP citrate lyase)
- ACTB (actin beta)
- ACTC1 (actin alpha cardiac muscle 1)
- ADAM15 (ADAM metallopeptidase domain 15)
- ADAM23 (ADAM metallopeptidase domain 23)
- ADRB2 (adrenoceptor beta 2)
- ALK (ALK receptor tyrosine kinase)
- ANXA1 (annexin A1)
- BAIAP2 (BAR/IMD domain containing adaptor protein 2)
- BCAR1 (BCAR1 scaffold protein, Cas family member)
- BDKRB2 (bradykinin receptor B2)
- BLNK (B cell linker)
- BMX (BMX non-receptor tyrosine kinase)
- BTK (Bruton tyrosine kinase)
- CAV1 (caveolin 1)
- CBL (Cbl proto-oncogene)
- CCDC88A (coiled-coil and HOOK domain protein 88A)
- CD28 (CD28 molecule)
- CD34 (CD34 molecule)
- CD3G (CD3 gamma subunit of T-cell receptor complex)
- CD6 (CD6 molecule)
- CDK1 (cyclin dependent kinase 1)
- CRK (CRK proto-oncogene, adaptor protein)
- CRYGB (crystallin gamma B)
- CSF1R (colony stimulating factor 1 receptor)
- CSK (C-terminal Src kinase)
- CTNND1 (catenin delta 1)
- CTTN (cortactin)
- DAB1 (DAB adaptor protein 1)
- DDX3X (DEAD-box helicase 3 X-linked)
- EEA1 (early endosome antigen 1)
- EFS (embryonal Fyn-associated substrate)
- ETS1 (ETS proto-oncogene 1, transcription factor)
- FABP3 (fatty acid binding protein 3)
- FABP4 (fatty acid binding protein 4)
- FGFR1 (fibroblast growth factor receptor 1)
- FGFR3 (fibroblast growth factor receptor 3)
- FIP1L1 (factor interacting with PAPOLA and CPSF1)
- GAB1 (GRB2 associated binding protein 1)
- GAB2 (GRB2 associated binding protein 2)
- GHR (growth hormone receptor)
- GJA1 (gap junction protein alpha 1)
- GTF2I (general transcription factor IIi)
- HCK (HCK proto-oncogene, Src family tyrosine kinase)
- HLA-A (major histocompatibility complex, class I, A)
- HLA-G (major histocompatibility complex, class I, G)
- HNRNPH1 (heterogeneous nuclear ribonucleoprotein H1)
- HOXA10 (homeobox A10)
- HSPD1 (heat shock protein family D (Hsp60) member 1)
- IFNAR1 (interferon alpha and beta receptor subunit 1)
- IFNAR2 (interferon alpha and beta receptor subunit 2)
- IGF1R (insulin like growth factor 1 receptor)
- IL2RB (interleukin 2 receptor subunit beta)
- INSR (insulin receptor)
- IRS1 (insulin receptor substrate 1)
- JAK2 (Janus kinase 2)
- JAK3 (Janus kinase 3)
- KDR (kinase insert domain receptor)
- KIT (KIT proto-oncogene, receptor tyrosine kinase)
- KL (klotho)
- LCP2 (lymphocyte cytosolic protein 2)
- LPP (LIM domain containing preferred translocation partner in lipoma)
- LPXN (leupaxin)
- LTAP1 (lipid transport auxiliary protein 1)
- MAP2 (microtubule associated protein 2)
- MAP3K5 (mitogen-activated protein kinase kinase kinase 5)
- MAPRE1 (microtubule associated protein RP/EB family member 1)
- MERTK (MER proto-oncogene, tyrosine kinase)
- MET (MET proto-oncogene, receptor tyrosine kinase)
- MST1R (macrophage stimulating 1 receptor)
- MUC1 (mucin 1, cell surface associated)
- NAPG (NSF attachment protein gamma)
- NEDD9 (neural precursor cell expressed, developmentally down-regulated 9)
- NTRK1 (neurotrophic receptor tyrosine kinase 1)
- NTRK3 (neurotrophic receptor tyrosine kinase 3)
- PDLIM1 (PDZ and LIM domain 1)
- PDPK1 (3-phosphoinositide dependent protein kinase 1)
- PIK3R1 (phosphoinositide-3-kinase regulatory subunit 1)
- PPP1R11 (protein phosphatase 1 regulatory inhibitor subunit 11)
- PRDX6 (peroxiredoxin 6)
- PRKCA (protein kinase C alpha)
- PRKCD (protein kinase C delta)
- PRKD1 (protein kinase D1)
- PTK2 (protein tyrosine kinase 2)
- PTK2B (protein tyrosine kinase 2 beta)
- PTPN11 (protein tyrosine phosphatase non-receptor type 11)
- PTPRE (protein tyrosine phosphatase receptor type E)
- RET (ret proto-oncogene)
- SDC3 (syndecan 3)
- SH2B3 (SH2B adaptor protein 3)
- SHC1 (SHC adaptor protein 1)
- SKAP2 (src kinase associated phosphoprotein 2)
- SLC6A1 (solute carrier family 6 member 1)
- SPRY4 (sprouty RTK signaling antagonist 4)
- SRC (SRC proto-oncogene, non-receptor tyrosine kinase)
- TDO2 (tryptophan 2,3-dioxygenase)
- TEC (tec protein tyrosine kinase)
- TKT (transketolase)
- TRIM39 (tripartite motif containing 39)
- TXK (TXK tyrosine kinase)
- UBC (ubiquitin C)
- VAV1 (vav guanine nucleotide exchange factor 1)
- VAV2 (vav guanine nucleotide exchange factor 2)
- VCP (valosin containing protein)
- YES1 (YES proto-oncogene 1, Src family tyrosine kinase)
